Organism: Canis lupus familiaris
Source: Gene Ontology annotations
Aspect: molecular function
Evidence codes: IBA biological aspect of ancestor; IEA electronic annotation

Genes annotated directly (1):
- ACSF3 (acyl-CoA synthetase family member 3): enables, IBA; IEA

Genes annotated directly: enables, IEA (5):
ACSF2, ACSM3, ACSM5, LOC479821, LOC479822

GO term: medium-chain fatty acid-CoA ligase activity
Catalysis of the reaction: a medium-chain fatty acid + ATP + CoA = a medium-chain fatty acyl-CoA + AMP + diphosphate. A medium-chain fatty acid has an aliphatic tail containing 6 to 12 carbons.
Identifier: GO:0031956
Synonyms: medium-chain fatty-acid-CoA ligase activity; medium-chain-fatty-acid-CoA ligase activity
Parent terms: is a fatty acid-CoA ligase activity
